Gene list: Hepatocellular carcinoma childhood
Species: Homo sapiens
Database: Enrichr library Rare Diseases AutoRIF ARCHS4 Predictions
Set type: genes associated with a disease
Resource: https://amp.pharm.mssm.edu/geneshot/

Genes (200):
HPR, UPF1, FLII, SLC22A1, SLC25A47, NR1H4, SHMT1, APH1A, APOH, TDO2, LRRC59, MST1P2, ANGPTL3, TJP2, MGAT1, CYP2C8, AFM, ORM1, ADIPOR2, SLC39A14, ASGR2, TMBIM1, CFH, LAMP1, KHNYN,
UGT1A4, APOC4-APOC2, NOMO1, SERPIND1, GLUD1, LASP1, C8A, MST1, PLG, H6PD, OAF, C9, ITIH2, SLC39A7, F13B, ANG, ACOX2, APOC2, SERPINA7, UGT2B10, KIAA2013, TMEM214, F5, FAM120A, ALDH4A1,
PCK2, GPT, SEC16B, AGT, CCL15-CCL14, ADH1A, CERS2, FGG, FABP1, ADH1C, VTN, FGA, C3, HPD, MOGS, SEC61A1, POR, ENTPD5, RP11-903H12.5, SURF4, CFB, ESRRA, PCK1, SEPHS2, IL13RA1,
SERPINA4, F2, DPYS, FURIN, C4A, GLYCTK, SERPINA1, AKR1C4, TST, HPN, CPB2, AHSG, SLC22A7, SLC27A2, AMBP, PLCB3, AADAC, HDLBP, SMG5, UGT2B4, RP4-608O15.3, HSD17B6, C8B, BAAT, APCS,
GANAB, KNG1, SERPINC1, HP, ISY1-RAB43, APOC1, TM4SF5, CFHR5, FTCD, ORM2, F11, SLC2A2, PROC, SZRD1, CYP4F12, ASL, SDF4, PC, CLUH, NUCB1, UGT2B7, SLC38A3, P4HB, SEMA4G, CYP4F2,
GJB1, INHBC, NAGLU, CYP2C9, AGXT, NR1I2, MBL2, PI4K2B, GUCD1, NOP9, ATRN, TF, SELENOP, ZDHHC5, MTND4P20, AOX1, ASGR1, C4BPA, CFHR2, C5, HAO1, ALB, CYP2E1, CREB3L3, HGFAC,
EIF4G1, HGD, CFI, SLCO1B1, FGL1, RRBP1, PAH, ABCG8, SUCLG2, KHK, SERPINA5, C2, F9, HNF4A, MGAT4B, ITIH1, TM9SF4, MTTP, EPHX1, TGOLN2, OTC, CYP2D6, NAT2, ACSM5, PDIA4,
ARG1, SERPINF2, ADH6, A1CF, ITIH4, APOC3, PRODH2, MAPKAPK2, LRP5, FGB, CES2, MAT1A, APOA5, APOA2, ITIH3, RP5-966M1.6, C1S, G6PC1, SAA4, CYP2C18, SERPINA11, CYP4A11, F7, HPX, PCYT2
